Ellis-Van Creveld syndrome
Homo sapiens, Enrichr library Rare Diseases AutoRIF ARCHS4 Predictions

Set type: genes associated with a disease
Resource: https://amp.pharm.mssm.edu/geneshot/

Genes (200):
DRC7 ERICH3 TCTN1 DYDC2 DRC9 STOML3 CCDC33 CHD7 GLI3 CCDC187 TEKT1 GAS2L2 DNAH9 ECRG4 IFT140 MAPK15 MPDZ TSPAN19 CAPS ARHGAP39 CFAP126 LRRC71 CFAP206 SAXO2 CC2D2A
CFAP70 CD164L2 ABCA13 MUC15 CROCC DYNLRB2 SPA17 PLEKHG7 ZMYND10 TMEM232 RSPH4A ODAD1 CFAP44 SPAG17 FAM216B FOXJ1 LRRIQ1 ARMC3 SPAG8 DNALI1 PTPN21 DCDC2B DNAAF1 APOBEC4 LDLRAD1
CFAP100 C7orf57 CFAP90 RIBC1 CR392000.1 CIMIP1 RSPH1 CETN2 AGBL2 DYNC2H1 CFAP46 STK36 MARCHF10 MORN5 ALDH3B1 SCGB3A1 TEKT2 CFAP57 CCDC146 LRRC43 ODAD2 TUBB4B TUBA4B WFDC6 CCDC40
ANKRD66 NEK10 WDR38 CFAP221 C11orf97 IQCE DRC3 ECT2L DNAH6 PIERCE1 TEX26 SPMIP6 ZBBX SPATA18 SPEF2 SDK1 ATP2C2 CCDC17 COL4A5 CLXN CLIC6 DNAI3 LRP11 CNGA4 UBXN10
NWD1 CCDC78 FANK1 CFAP144 RP11-467J12.4 BPIFB1 PRSS12 SYNE2 CDHR3 TMEM190 TSNAXIP1 FHAD1 SAXO4 WDR19 TEAD1 FRMPD2 C11orf16 C1orf87 CFAP53 IFT172 DNAH10 SPEF1 LRRC23 TTC21A CAPSL
CRACDL TTLL9 DNAH5 MAP3K19 CCDC190 CFAP65 TPPP3 CFAP91 NFATC4 AFDN CFAP45 PLEKHS1 DNAH3 CABCOCO1 CXCL17 RFX3 DENND2B LOC102723475 CFAP263 C6orf118 TMEM231 DNAI1 SHROOM3 DZIP1L CFAP141
CFAP43 ODAD4 PTPN13 SNTN ADGB CIMIP2B VWA3A CFAP157 HYDIN HOATZ PARVA VWA3B DNAI2 TSPAN1 EFHC1 PTK7 LRRC46 ALMS1 CROCC2 LRRC10B DNAH12 FAM81B SCGB1A1 CIBAR2 NEO1
CCDC74B CIMAP3 DDR1 DNAH7 ASAP3 MS4A8 SLC44A4 MID1 DNAH2 TTC29 PPIL6 CFAP276 SPAG6 ROPN1L ODAD3 CYP4B1 DNAAF3 CFAP52 CYP2F1 CELSR1 DNAH11 DTHD1 NEK11 WFDC2 DRC1
